Organism: Homo sapiens
Source: Enrichr library GWAS Catalog 2025
Set type: genes mapped to variants associated with a trait
Resource: https://www.ebi.ac.uk/gwas

Genes (10):
- TIMM23 (translocase of inner mitochondrial membrane 23)
- TRPM6 (transient receptor potential cation channel subfamily M member 6)
- PHLDA1 (pleckstrin homology like domain family A member 1)
- NCOA4 (nuclear receptor coactivator 4)
- RORB (RAR related orphan receptor B)
- TRIM61 (tripartite motif containing 61)
- HRH2 (histamine receptor H2)
- TRIM60 (tripartite motif containing 60)
- TMEM268 (transmembrane protein 268)
- TIMM23B (translocase of inner mitochondrial membrane 23 homolog B)

Gene list: ANTI-THYROID PEROXIDASE (TPOAB) LEVELS IN HASHIMOTOS THYROIDITIS
